GO term: SAGA complex assembly
Species: Sus scrofa
Database: Gene Ontology annotations
Description: The aggregation, arrangement and bonding together of a set of components to form a SAGA complex, a SAGA-type histone acetyltransferase complex that contains Spt8 (in budding yeast) or a homolog thereof.
Identifier: GO:0036285
Synonyms: SAGA complex formation
Parent terms: is a protein-containing complex assembly
Aspect: biological process
Evidence codes: IEA electronic annotation

Genes annotated directly (1):
- TAF10 (TATA-box binding protein associated factor 10): involved in, IEA
